# fungal-type cell wall beta-glucan metabolic process

Organism: Candida parapsilosis CDC317
Source: Gene Ontology annotations
Aspect: biological process
Evidence codes: IEA electronic annotation

The chemical reactions and pathways involving beta-glucans, compounds composed of glucose residues linked by beta-D-glucosidic bonds, found in the walls of fungal cells.

Genes annotated directly (2):
- CPAR2_700340 (17-beta-hydroxysteroid dehydrogenase-like protein): acts upstream of or within, IEA
- XOG1 (glucan 1,3-beta-glucosidase): acts upstream of or within, IEA

Further genes annotated to more specific terms (3):
FKS1, PGA4, PHR2

Identifier: GO:0070879
Synonyms: fungal-type cell wall beta-glucan metabolism
Parent terms: is a cell wall beta-glucan metabolic process; is a fungal-type cell wall polysaccharide metabolic process; part of fungal-type cell wall biogenesis
Child terms with annotated genes: ascospore wall beta-glucan metabolic process (1); fungal-type cell wall beta-glucan biosynthetic process (3); fungal-type cell wall (1->3)-beta-D-glucan metabolic process (3)
